Organism: Homo sapiens
Source: Probes & Drugs

Targets (4):
- SPIN1 (spindlin 1): binding agent, inhibitor; biochemical pActivity 7.11; cellular pActivity 6.82
- SPIN2B (spindlin family member 2B): cellular pActivity 6.77
- SPIN3 (spindlin family member 3): cellular pActivity 6.77
- SPIN4 (spindlin family member 4): cellular pActivity 6.77

Compound: MS31
